GO term: negative regulation of interleukin-4-mediated signaling pathway
Species: Canis lupus familiaris
Database: Gene Ontology annotations
Description: Any process that stops, prevents or reduces the frequency, rate or extent of interleukin-4-mediated signaling pathway.
Identifier: GO:1902215
Synonyms: down regulation of IL-4-mediated signaling pathway; down regulation of interleukin-4-mediated signaling pathway; down regulation of interleukin-4-mediated signalling pathway; down-regulation of IL-4-mediated signaling pathway; down-regulation of interleukin-4-mediated signaling pathway; down-regulation of interleukin-4-mediated signalling pathway
Parent terms: is a negative regulation of cytokine-mediated signaling pathway; is a regulation of interleukin-4-mediated signaling pathway
Regulates: negatively regulates interleukin-4-mediated signaling pathway
Aspect: biological process
Evidence codes: IEA electronic annotation

Genes annotated directly (1):
- PTPRC (protein tyrosine phosphatase receptor type C): involved in, IEA
